# regulation of cellular response to glucose starvation

Organism: Candida parapsilosis CDC317
Source: Gene Ontology annotations
Aspect: biological process
Evidence codes: IEA electronic annotation

Any process that modulates the frequency, rate or extent of cellular response to glucose starvation.

Genes annotated directly (1):
- CDC28 (cyclin-dependent serine/threonine-protein kinase): acts upstream of or within, IEA

Identifier: GO:1904547
Parent terms: is a regulation of response to nutrient levels; is a regulation of cellular response to stress
Regulates: regulates cellular response to glucose starvation
